# positive regulation of oogenesis

Organism: Danio rerio
Source: Gene Ontology annotations
Aspect: biological process
Evidence codes: IMP mutant phenotype

Any process that activates or increases the frequency, rate or extent of oogenesis.

Genes annotated directly (1):
- zar1 (zygote arrest 1): acts upstream of or within, IMP PMID:27913641

Identifier: GO:1905881
Synonyms: positive regulation of ovum development; up regulation of oogenesis; up regulation of ovum development; up-regulation of oogenesis; up-regulation of ovum development; upregulation of oogenesis
Parent terms: is a positive regulation of cell development; is a positive regulation of multicellular organismal process; is a regulation of oogenesis; is a positive regulation of reproductive process
Regulates: positively regulates oogenesis
